Organism: Bos taurus
Source: Gene Ontology annotations
Aspect: biological process
Evidence codes: IEA electronic annotation; ISS sequence or structural similarity

Genes annotated directly (1):
- HP1BP3 (heterochromatin protein 1 binding protein 3): involved in, ISS; IEA

GO term: regulation of nucleus size
Any process that modulates the size of the nucleus.
Identifier: GO:0097298
Synonyms: regulation of nuclear size; regulation of nuclear volume
Parent terms: is a regulation of cellular component size
